# TFG2

Organism: Saccharomyces cerevisiae
Source: YeastEnrichr library PPI Hubs BioGRID 2018
Set type: interaction partners of the named gene

Genes (51):
- AIM4 (Aim4p)
- DHH1 (DExD/H-box ATP-dependent RNA helicase DHH1)
- RPB10 (DNA-directed RNA polymerase core subunit RPB10)
- TAF14 (TATA-binding protein-associated factor TAF14)
- NAB2 (mRNA-binding protein NAB2)
- TPK2 (cAMP-dependent protein kinase catalytic subunit TPK2)
- UPF3 (Upf3p)
- RPO26 (DNA-directed RNA polymerase core subunit RPO26)
- SRB2 (Srb2p)
- TFA1 (transcription factor TFIIE subunit TFA1)
- HSP82 (Hsp90 family chaperone HSP82)
- RPB4 (DNA-directed RNA polymerase II subunit RPB4)
- ASR1 (ubiquitin-protein ligase ASR1)
- DST1 (transcription elongation factor DST1)
- SPT5 (transcription elongation factor SPT5)
- SSL1 (TFIIH/NER complex subunit SSL1)
- NPA3 (GTPase NPA3)
- ASF1 (nucleosome assembly factor ASF1)
- TFA2 (transcription factor TFIIE subunit TFA2)
- UBC13 (E2 ubiquitin-conjugating protein UBC13)
- TFB4 (TFIIH/NER complex subunit TFB4)
- PAF1 (Paf1p)
- RSP5 (NEDD4 family E3 ubiquitin-protein ligase)
- SRB4 (Srb4p)
- PSE1 (importin PSE1)
- SBP1 (Sbp1p)
- KAP114 (karyopherin KAP114)
- KAP120 (karyopherin KAP120)
- GAL11 (Gal11p)
- URN1 (Urn1p)
- RPO21 (DNA-directed RNA polymerase II core subunit RPO21)
- RPB2 (DNA-directed RNA polymerase II core subunit RPB2)
- KAP104 (Kap104p)
- CSE2 (Cse2p)
- HPR1 (Hpr1p)
- CCR4 (CCR4-NOT core exoribonuclease subunit CCR4)
- RPB5 (DNA-directed RNA polymerase core subunit RPB5)
- RPB7 (DNA-directed RNA polymerase II subunit RPB7)
- CDC73 (Cdc73p)
- SRB6 (Srb6p)
- SET2 (histone methyltransferase SET2)
- RPB3 (DNA-directed RNA polymerase II core subunit RPB3)
- TFG1 (transcription factor IIF subunit TFG1)
- NHP6B (high-mobility group nucleosome-binding protein)
- RPB11 (DNA-directed RNA polymerase II core subunit RPB11)
- SXM1 (Sxm1p)
- RPB8 (DNA-directed RNA polymerase core subunit RPB8)
- SRB5 (Srb5p)
- SUA7 (transcription factor SUA7)
- NHP6A (high-mobility group nucleosome-binding protein)
- RPB9 (DNA-directed RNA polymerase II core subunit RPB9)
